microRNA set: Chpt1
Species: Mus musculus
Database: miEAA, miRTarBase mature

microRNAs (1):
- mmu-miR-9-5p
